# MP_ABNORMAL_PLATELET_SHAPE

Organism: Mus musculus
Source: MSigDB 2026.2.Mm, Mammalian Phenotype Ontology

any anomaly in the characteristic surface outline or contour of the normal small, disk-like shape of blood plasma cells derived from megakaryocytes and which function to promote blood clotting

Members (10):
- Gata1 (GATA binding protein 1)
- Agbl4 (ATP/GTP binding protein-like 4)
- Nbeal2 (neurobeachin-like 2)
- Ranbp10 (RAN binding protein 10)
- Wdr1 (WD repeat domain 1)
- Tuba4a (tubulin, alpha 4A)
- Myb (Myb proto-oncogene, transcription factor)
- Pik3c2a (phosphatidylinositol-4-phosphate 3-kinase catalytic subunit type 2 alpha)
- Etv6 (ets variant 6)
- Tubb1 (tubulin, beta 1 class VI)

Exact source: MP:0003405
